# development of animal secondary male sexual characteristics

Organism: Bos taurus
Source: Gene Ontology annotations
Aspect: biological process
Evidence codes: ISS sequence or structural similarity

The process whose specific outcome is the progression of the secondary male sexual characteristics over time, from their formation to the mature structures. In male mammals, examples include growth of axillary, chest, and pubic hair, voice changes, and testicular/penile enlargement. Development occurs in response to sex hormone secretion.

Genes annotated directly (1):
- STAT5B (signal transducer and activator of transcription 5B): involved in, ISS

Identifier: GO:0046544
Synonyms: development of secondary male sexual characteristics; development of secondary male sexual characteristics, sensu Metazoa
Parent terms: is a development of animal secondary sexual characteristics; part of male sex differentiation
